Organism: Mus musculus
Source: Gene Ontology annotations
Aspect: biological process
Evidence codes: IMP mutant phenotype

Genes annotated directly (1):
- Gpc3 (glypican 3): acts upstream of or within, IMP PMID:18477453

Further genes annotated to more specific terms (58):
Ankrd11 Arid5b Asph Atp6ap2 Braf Cdk2ap1 Cdon Col1a1 Crebbp Crispld1 Crispld2 Csrnp1 Dkk1 Dlx5 Ep300 Flvcr1 Fuz Gatad2a Gnas Grem2 Ift122 Ihh Kat6a Lef1 Lrp6
Mab21l2 Mmp2 Msx1 Nckap1 Nipbl Nog Ofd1 Pax9 Pdgfra Plekha1 Prickle1 Ptpn11 Rab3gap1 Rras Schip1 Scx Sgpl1 Ski Specc1l Ssbp3 Stra6 Tbx1 Tcf7l2 Tfap2a Tgfb1
Tgfb2 Tgfb3 Tiparp Twist2 Vps13b Wnt3 Zfp281 Zfp950

GO term: body morphogenesis
The process in which the anatomical structures of the soma are generated and organized.
Identifier: GO:0010171
Parent terms: is a anatomical structure morphogenesis
Child terms with annotated genes: embryonic body morphogenesis (10); post-embryonic body morphogenesis (1); head morphogenesis (48)
